GO term: ubiquitin-dependent protein catabolic process via the N-end rule pathway
Species: Danio rerio
Database: Gene Ontology annotations
Description: The chemical reactions and pathways resulting in the breakdown of a protein or peptide covalently tagged with ubiquitin, via the N-end rule pathway. In the N-end rule pathway, destabilizing N-terminal residues (N-degrons) in substrates are recognized by E3 ligases (N-recognins), whereupon the substrates are linked to ubiquitin and then delivered to the proteasome for degradation.
Identifier: GO:0071596
Synonyms: ubiquitin-dependent protein breakdown via the N-end rule pathway; ubiquitin-dependent protein catabolism via the N-end rule pathway; ubiquitin-dependent protein degradation via the N-end rule pathway
Parent terms: is a proteasome-mediated ubiquitin-dependent protein catabolic process
Aspect: biological process
Evidence codes: IBA biological aspect of ancestor; IEA electronic annotation

Genes annotated directly (3):
- ubr1 (ubiquitin protein ligase E3 component n-recognin 1): involved in, IEA; IBA
- ubr2 (ubiquitin protein ligase E3 component n-recognin 2): involved in, IEA
- ubr3 (ubiquitin protein ligase E3 component n-recognin 3): involved in, IEA; IBA
